# COX4I1

Organism: Homo sapiens
Source: Harmonizome dataset Pathway Commons Protein-Protein Interactions
Set type: interacting protein
Association: protein-protein associations from low-throughput or high-throughput protein-protein interaction data
Measurement: association by data aggregation

cytochrome c oxidase subunit IV isoform 1. Cytochrome c oxidase (COX) is the terminal enzyme of the mitochondrial respiratory chain. It is a multi-subunit enzyme complex that couples the transfer of electrons from cytochrome c to molecular oxygen and contributes to a proton electrochemical gradient across the inner mitochondrial membrane. The complex consists of 13 mitochondrial- and nuclear-encoded subunits. The mitochondrially-encoded subunits perform the electron transfer and proton pumping activities. The functions of the nuclear-encoded subunits are unknown but they may play a role in the regulation and assembly of the complex. This gene encodes the nuclear-encoded subunit IV isoform 1 of the human mitochondrial respiratory chain enzyme. It is located at the 3' of the NOC4 (neighbor of COX4) gene in a head-to-head orientation, and shares a promoter with it. [provided by RefSeq, Jul 2008] (NCBI Entrez Gene Database, 1327)

Genes (558):
RPN2, HSP90AB1, MRPL51, ZMPSTE24, UBE2C, CDIPT, MRPS10, HARS2, TNPO3, PDIA3, COQ8A, RAB21, NUCLEOLIN, TMED2, ACADVL, COX7B, TUFM, RPS6, TFB1M, TMLHE, COX16, PNPT1, TIMMDC1, CCDC47, TNPO2,
NELFCD, ABHD12, MRPL44, ATP5F1A, HNRNPM, ATP5MF, NME4, GRSF1, TMEM177, MRPS30, SFXN4, CMC1, ATP5PB, ATP5PD, MLLT11, MRPL16, ERLIN2, SHMT2, ECI1, ACOT8, NDUFAF3, SURF1, PUS1, PMPCB, IMPDH2,
TUBB2A, NDUFC2, SACM1L, LETM1, STUB1, ZNG1F, SSR3, OAT, AARS2, METTL17, AASS, VCP, SUN1, COX6B1, SYNJ2BP, DSC3, MRPL11, TMEM33, CCT7, NDUFS3, SDF2L1, ACAD9, MRPL1, SRSF2, COX5B,
RPL8, MRPS18A, HNRNPD, USP7, PPP2R1B, GTF3C5, SCAMP3, MRRF, NDUFS2, FLOT1, GNB3, MRPL3, FANCD2, FLAD1, SLC1A5, AUP1, FBXO6, NDUFAF1, IRS4, RPL22, ATAD3B, RPL12, MTG1, RAB11A, OSBPL8,
DHRS7B, RPL26, GADD45GIP1, POLDIP2, NDUFA8, DAD1, SSBP1, TOMM40, RFT1, PCBP1, MRPL21, ST13, ALDH2, TOMM22, RUVBL2, MRPS17, ERAL1, MMAB, ATP5PO, MRPL10, COX5A, RPSA, SLC25A12, CYCS, HNRNPK,
PNKD, PLSCR1, YME1L1, NOMO3, UQCRFS1, NAP1L1, CLPB, DIABLO, FUT8, PGRMC1, PMPCA, GANAB, HSPA1B, TFRC, POLR2H, DAP3, MRPL40, MRPL17, UBC, MRPS28, TUBB6, TMBIM4, RPL7, MCAT, TAGLN2,
AURKB, RPN1, MTA2, YWHAB, COX7A2, CCDC124, AGK, ERLEC1, DHX30, RPS14, SEC61A1, GRPEL1, OMA1, ATAD3A, GLDC, YWHAE, MRPL19, NDUFB8, COA3, MRPS24, MRPS14, EEF1B2, HSPBP1, RPL27, PHGDH,
MRPS9, COX11, COX15, CANX, NDUFA9, SLC37A4, ESYT2, BCAP31, AFG3L2, TUBB3, ATP1A1, TUBB4B, TRIM28, PABPC1, SDF2, RPL17, TARS2, MRPS18B, OCIAD2, TMEM11, NOA1, STOML2, RPL21, RPL3, MRPS7,
LRPPRC, BZW1, HLA-C, MAD2L1, MRPL49, TOMM70, KPNA2, MRPL12, SLC25A3, FASTKD1, ATP5MK, MRPS11, SPTLC1, ALDH1L2, DDX28, RPUSD4, C1QBP, FASTKD2, VARS2, PPP6C, SLC25A1, APP, CHP1, MAX, XRCC5,
TTC1, HLA-B, ARCN1, RPL23, SSR1, TIMM21, M6PR, SYNGR1, TRUB2, FAM162A, SLC25A13, XPO1, SLC25A11, MRPL55, COX14, EPRS1, COX17, PPP2R5C, DNAJC7, RAB6A, TUBB4A, CALM1, MRPL54, BSG, SV2A,
SCO2, NDUFS7, CCT5, KRTCAP2, PSMD2, CPT2, ALG1, PCYOX1, TMED10, CHCHD6, RANBP1, PRDX5, RPL5, NSUN4, IKBKE, MRM3, RANBP9, SDF4, MYC, ALYREF, MRPL39, MRPS27, COX7C, ONECUT1, KIAA2013,
LMAN2, CLTA, STAT2, TWNK, MRPL24, TOP1, FANCI, ATP5F1B, GIGYF1, PARP1, MCL1, MRPS26, MTRES1, HDHD5, RPS3A, GTPBP10, PTRH2, SEL1L, PCNA, NDUFS8, SDHA, RUVBL1, NGRN, SLC25A6, PPP2R1A,
TMEM205, MRPL46, MRPS2, YBX1, MRPS22, MRPS15, MALSU1, MRPL28, DPM1, MCU, PSMA1, DLD, RPS28, MRPS34, IGF2BP2, NDUFA5, MRPL22, MRPL32, SLC25A18, TMEM223, MRPS6, PHB1, ALDH1B1, DHRS7, RPS27,
RCC1L, NDUFAF4, RAB14, MMUT, ITM2B, ELOB, MRPL15, MTPAP, MRPL18, PGAM5, PHB2, COX6C, RPL36, HSD17B10, BAG2, MRPL58, ATP1B3, VIM, IARS1, MRPS35, ARL8A, DHCR7, PRKCSH, EPHX1, SMIM20,
CLPP, ATXN10, MCCC2, TMEM109, TUBB, EIF2S1, SKP1, MRPL50, ACTB, PRKDC, SARS2, PRDX4, VDAC2, CCT2, ASPH, TMX1, DBT, CYB5R3, NDUFA13, RPL29, MRPL14, SLC25A5, TEFM, NUP205, TNS2,
PRORP, ECPAS, ATP5PF, MRPS21, RBBP4, AIFM1, FKBP8, PSMB6, SLC16A1, MARS1, HSP90AA1, RAB7A, HLA-A, HSPA6, SUPV3L1, RARS2, MAIP1, ABCB7, PON2, HADHA, RBFA, MRPS5, RAB5C, ALDH18A1, VDAC1,
PDK3, MRPL27, HK1, TFAM, ACOT9, SFXN1, NIPSNAP1, MMS19, TM9SF2, SSR4, LONP1, MRPL41, DNAJB11, CHCHD1, TXN, TRMT10C, DNAJA4, SCO1, TMEM70, RCN2, TIMM23, IMMT, RPS4X, CKAP4, VAMP3,
ATP2A2, HSD17B12, PCCB, GTF3C3, PTCD1, RAB1B, RPL13, AP2M1, TIMM10, HSPD1, MRPS16, YWHAZ, TXNDC5, SMC4, MRM1, MRPS23, CLPX, MRPL47, GCN1, IRAK1, RPL18, EIF4A1, KARS1, PUSL1, MRPL20,
CALR, THNSL1, RPUSD3, HSPA9, MRPL9, XPOT, ETFA, CCDC85C, PARS2, SLC25A4, RPL4, STAT3, SERBP1, UGGT1, RPL15, SRPRB, DNAJA1, RPL35, NDUFS1, CSE1L, RAD23A, MAVS, UQCRC2, VDAC3, RDH13,
SUCLA2, SLC25A10, LMAN1, DNAJC11, DNAJA2, TIMM50, YARS2, ATP5MG, ATP5F1C, EEF2, CYB5B, SLC3A2, RPL19, CHCHD3, MRPL37, ECSIT, GID8, ISCA1, SEC22B, SNRPF, MRPL2, MRPL43, PTCD3, RAB10, UFL1,
MMGT1, VAT1, EMD, TAF1, LYPLAL1, HADHB, COX6A2, HNRNPDL, SLIRP, TECR, RPLP2, C3, MRPL13, MTIF2, ECH1, PPP2CB, LAMP1, ATXN2L, XPO5, GLUD1, COA1, MRPL4, MLF2, MRPS31, PSMD6,
NDUFV1, RPLP1, RPL6, POLRMT, KPNB1, DNAJA3, EEF1G, MRPL48, RPL23A, PCBP2, OXA1L, STIP1, MOV10, SEC61B, PGRMC2, COXFA4, ENDOD1, BAX, FAM186B, P4HB, ATP5F1D, CEPT1, VAPA, ELOC, UQCRC1,
HM13, HACD3, ME2, NDUFB10, MRPS25, FARS2, PYCR2, DNAJB1

Link: http://www.ncbi.nlm.nih.gov/gene/1327
